Organism: Homo sapiens
Source: Enrichr library HuBMAP ASCTplusB augmented 2022
Set type: marker genes of a cell type
Resource: https://hubmapconsortium.github.io/ccf-asct-reporter/

Genes (102):
YIPF3, CCND3, FAM50A, ARPC4, TAGLN2, PARK7, PRMT1, RHOC, EDF1, BCAP31, ITGB5, ATP6V0E1, SUPT5H, AP2M1, SF3B5, GTF2F1, PSMD2, RPL27, TAGLN, GRB2, LGALS1, BRK1, LMAN2, GNB1, POMP,
MYL12B, PREB, TIMP2, SDF4, GDI1, RRAGA, PSMC3, PSMD4, ERH, KARS1, PPP1R7, DAD1, RAN, DCTN3, URM1, RELA, TAX1BP3, IGFBP4, LAMP1, CSRP1, ARF1, H3-3B, DRAP1, WDR1, RPL19,
CHMP2A, RPL8, TMED9, CDK9, RPN2, CALU, CCT7, NUDC, OAZ1, BTF3, PUF60, TMEM9, GSTP1, AEBP1, RPS18, EIF3I, RPS14, SLC39A7, HDGF, CAVIN1, TPD52L2, UROD, ARPC1A, APEH, TMEM50A,
YIF1A, EEF1G, SMIM3, ARF4, TUBB6, PEF1, SLC39A1, MYH11, RPL11, CUTA, YWHAH, SLC39A13, CDC37, RHEB, EIF4H, RNASEK, CFL1, NOL7, FKBP2, UBXN1, MRFAP1, PSMA7, ZMAT2, SPRYD3, SARS1,
SNRPD2, SELENOS

Set: Smooth Muscle Cell Of The Coronary artery - Heart
